peroxisome
Homo sapiens, Harmonizome dataset LOCATE Curated Protein Localization Annotations

A small organelle enclosed by a single membrane, and found in most eukaryotic cells. Contains peroxidases and other enzymes involved in a variety of metabolic processes including free radical detoxification, lipid catabolism and biosynthesis, and hydrogen peroxide metabolism. (Gene Ontology, GO_0005777)

Link: http://locate.imb.uq.edu.au/searchpages/HumanGO:0005777.shtml
Set type: cellular component
Association: protein-cellular component associations from low-throughput or high-throughput protein localization assays
Measurement: association by data aggregation

Genes (93):
- ABCD1 (ATP binding cassette subfamily D member 1)
- ABCD2 (ATP binding cassette subfamily D member 2)
- ABCD3 (ATP binding cassette subfamily D member 3)
- ABCD4 (ATP binding cassette subfamily D member 4)
- ACAA1 (acetyl-CoA acyltransferase 1)
- ACAD11 (acyl-CoA dehydrogenase family member 11)
- ACBD5 (acyl-CoA binding domain containing 5)
- ACOT2 (acyl-CoA thioesterase 2)
- ACOT4 (acyl-CoA thioesterase 4)
- ACOT8 (acyl-CoA thioesterase 8)
- ACOX1 (acyl-CoA oxidase 1)
- ACOX2 (acyl-CoA oxidase 2)
- ACOX3 (acyl-CoA oxidase 3, pristanoyl)
- ACSL1 (acyl-CoA synthetase long chain family member 1)
- ACSL3 (acyl-CoA synthetase long chain family member 3)
- ACSL4 (acyl-CoA synthetase long chain family member 4)
- ACSL5 (acyl-CoA synthetase long chain family member 5)
- ACSL6 (acyl-CoA synthetase long chain family member 6)
- AGPS (alkylglycerone phosphate synthase)
- AKAP11 (A-kinase anchoring protein 11)
- ALOX15B (arachidonate 15-lipoxygenase type B)
- AMACR (alpha-methylacyl-CoA racemase)
- ATM (ATM serine/threonine kinase)
- BAAT (bile acid-CoA:amino acid N-acyltransferase)
- CAT (catalase)
- CPT1C (carnitine palmitoyltransferase 1C)
- CRAT (carnitine O-acetyltransferase)
- CROT (carnitine O-octanoyltransferase)
- DAO (D-amino acid oxidase)
- DDO (D-aspartate oxidase)
- DDX3X (DEAD-box helicase 3 X-linked)
- DECR1 (2,4-dienoyl-CoA reductase 1)
- DECR2 (2,4-dienoyl-CoA reductase 2)
- DHRS4 (dehydrogenase/reductase 4)
- ECH1 (enoyl-CoA hydratase 1)
- ECI2 (enoyl-CoA delta isomerase 2)
- EHHADH (enoyl-CoA hydratase and 3-hydroxyacyl CoA dehydrogenase)
- EPHX2 (epoxide hydrolase 2)
- ESRRA (estrogen related receptor alpha)
- FAM223A (family with sequence similarity 223 member A)
- FAR2 (fatty acyl-CoA reductase 2)
- FDPS (farnesyl diphosphate synthase)
- GNPAT (glyceronephosphate O-acyltransferase)
- GSTK1 (glutathione S-transferase kappa 1)
- HACL1 (2-hydroxyacyl-CoA lyase 1)
- HAO1 (hydroxyacid oxidase 1)
- HAO2 (hydroxyacid oxidase 2)
- HMGCL (3-hydroxy-3-methylglutaryl-CoA lyase)
- HMGCR (3-hydroxy-3-methylglutaryl-CoA reductase)
- HSD17B1 (hydroxysteroid 17-beta dehydrogenase 1)
- IDE (insulin degrading enzyme)
- IDI1 (isopentenyl-diphosphate delta isomerase 1)
- ITGA10 (integrin subunit alpha 10)
- LONP2 (lon peptidase 2, peroxisomal)
- MLYCD (malonyl-CoA decarboxylase)
- MPV17L (MPV17 mitochondrial inner membrane protein like)
- NME4 (NME/NM23 nucleoside diphosphate kinase 4)
- NPHP3 (nephrocystin 3)
- NUDT12 (nudix hydrolase 12)
- P2RX2 (purinergic receptor P2X 2)
- PAOX (polyamine oxidase)
- PAQR7 (progestin and adipoQ receptor family member 7)
- PEX1 (peroxisomal biogenesis factor 1)
- PEX10 (peroxisomal biogenesis factor 10)
- PEX11A (peroxisomal biogenesis factor 11 alpha)
- PEX11B (peroxisomal biogenesis factor 11 beta)
- PEX11G (peroxisomal biogenesis factor 11 gamma)
- PEX13 (peroxisomal biogenesis factor 13)
- PEX14 (peroxisomal biogenesis factor 14)
- PEX16 (peroxisomal biogenesis factor 16)
- PEX19 (peroxisomal biogenesis factor 19)
- PEX2 (peroxisomal biogenesis factor 2)
- PEX26 (peroxisomal biogenesis factor 26)
- PEX5 (peroxisomal biogenesis factor 5)
- PHLDA1 (pleckstrin homology like domain family A member 1)
- PHYH (phytanoyl-CoA 2-hydroxylase)
- PIPOX (pipecolic acid and sarcosine oxidase)
- PRDX5 (peroxiredoxin 5)
- PXMP4 (peroxisomal membrane protein 4)
- PXT1 (peroxisomal testis enriched protein 1)
- RPS6KA4 (ribosomal protein S6 kinase A4)
- SCP2 (sterol carrier protein 2)
- SERHL (serine hydrolase like (pseudogene))
- SLC22A5 (solute carrier family 22 member 5)
- SLC25A17 (solute carrier family 25 member 17)
- SLC25A20 (solute carrier family 25 member 20)
- SLC27A2 (solute carrier family 27 member 2)
- SMOX (spermine oxidase)
- SOD1 (superoxide dismutase 1)
- TOP6BL (TOP6B like initiator of meiotic double strand breaks)
- TRIM37 (tripartite motif containing 37)
- TUBA8 (tubulin alpha 8)
- XDH (xanthine dehydrogenase)
